# ferredoxin-NADP+ reductase activity

Organism: Escherichia coli K-12
Source: Gene Ontology annotations
Aspect: molecular function
Evidence codes: EXP inferred from experiment; IDA direct assay; IEA electronic annotation

Catalysis of the reaction: 2 reduced [2Fe-2S]-[ferredoxin] + NADP+ + H+ = 2 oxidized [2Fe-2S]-[ferredoxin] + NADPH.

Genes annotated directly (1):
- fpr (flavodoxin/ferredoxin-NADP(+) reductase): enables, EXP PMID:12234497; EXP PMID:21306142; IDA PMID:7042345; IDA PMID:8449868; 1 more

Identifier: GO:0004324
Synonyms: ferredoxin-NADP reductase activity
Parent terms: is a ferredoxin-[NAD(P)H] reductase activity
